# TFAP2 (AP-2) Family Regulates Transcription Of Growth Factors And Their Receptors R-HSA-8866910

Organism: Homo sapiens
Source: Enrichr library Reactome 2022
Set type: genes taking part in a curated pathway
Resource: https://reactome.org/download-data

Genes (13):
TFAP2B, ESR1, CGB3, CHGA, TFAP2A, ERBB2, ATAD2, TGFA, TFAP2C, VEGFA, EGFR, KIT, YY1
